Relations of Homo sapiens TMEM86A in curated interaction databases, through Pathway Commons

TMEM86A interacts with AQP2 (IntAct/BioGRID) [PMID 32296183]; AQP3 (IntAct/BioGRID) [PMID 32296183]; BCL2L13 (IntAct/BioGRID) [PMID 32296183]; CD79A (IntAct/BioGRID) [PMID 32296183]; CISD2 (IntAct/BioGRID) [PMID 32296183]; CNR2 (IntAct/BioGRID) [PMID 32296183]; COQ9 (IntAct/BioGRID) [PMID 32296183]; CPLX4 (IntAct/BioGRID) [PMID 32296183]; CREB3L1 (IntAct/BioGRID) [PMID 32296183]; EBP (IntAct/BioGRID) [PMID 32296183]; ERGIC3 (IntAct/BioGRID) [PMID 32296183]; FAM209A (IntAct/BioGRID) [PMID 32296183]; FFAR2 (IntAct/BioGRID) [PMID 32296183]; FKBP7 (IntAct/BioGRID) [PMID 32296183]; FNDC9 (IntAct/BioGRID) [PMID 32296183]; FXYD3 (IntAct/BioGRID) [PMID 32296183]; GJB4 (IntAct/BioGRID) [PMID 32296183]; GJB5 (IntAct/BioGRID) [PMID 32296183]; GJC1 (IntAct/BioGRID) [PMID 32296183]; GORAB (IntAct/BioGRID) [PMID 32296183]; GPR37L1 (IntAct/BioGRID) [PMID 32296183]; HAVCR2 (IntAct/BioGRID) [PMID 32296183]; KASH5 (IntAct/BioGRID) [PMID 32296183]; KCNA1 (IntAct/BioGRID) [PMID 32296183]; LHFPL5 (IntAct/BioGRID) [PMID 32296183].
TMEM86A interacts with LMNA (BioGRID) [PMID 24623722]; MS4A2 (IntAct/BioGRID) [PMID 32296183]; MUC1 (IntAct/BioGRID) [PMID 32296183]; NCAPH2 (IntAct/BioGRID) [PMID 32296183]; NEK4 (IntAct/BioGRID) [PMID 25798074]; PDZK1IP1 (IntAct/BioGRID) [PMID 32296183]; PGRMC2 (IntAct/BioGRID) [PMID 32296183]; PI16 (IntAct/BioGRID) [PMID 32296183]; REEP4 (IntAct/BioGRID) [PMID 32296183]; RIC3 (IntAct/BioGRID) [PMID 32296183]; RNF185 (IntAct/BioGRID) [PMID 32296183]; SCN3B (IntAct/BioGRID) [PMID 32296183]; SLC10A6 (IntAct/BioGRID) [PMID 32296183]; SLC18A1 (IntAct/BioGRID) [PMID 32296183]; SLC30A2 (IntAct/BioGRID) [PMID 32296183]; SLC35C2 (IntAct/BioGRID) [PMID 32296183]; SLC39A2 (IntAct/BioGRID) [PMID 32296183]; SSMEM1 (IntAct/BioGRID) [PMID 32296183]; THAP4 (IntAct/BioGRID) [PMID 32296183]; TIMMDC1 (IntAct/BioGRID) [PMID 32296183]; TMEM31 (BioGRID) [PMID 32296183]; TMPRSS2 (IntAct/BioGRID) [PMID 32296183]; TYROBP (IntAct/BioGRID) [PMID 32296183].